Regulator: TSC22D1 (TSC22 domain family member 1)
Species: Homo sapiens
Database: RegNetwork

Targets (10):
APLP1, ASAH1, CCDC90B, CNP, CORO2B, MAP3K12, RGS1, SETDB1, TSC22D1, TSC22D4
